Gene list: chromosome condensation (GO:0030261)
Species: Drosophila melanogaster
Database: FlyEnrichr library GO Biological Process 2018
Set type: genes annotated to a Gene Ontology biological process

Genes (52):
- aub (aubergine)
- aurB (aurora B)
- baf (barrier to autointegration factor)
- ball (ballchen)
- barr (barren)
- Cap-D2 (CAP-D2 condensin subunit)
- Cap-D3 (Chromosome associated protein D3)
- Cap-G (Chromosome associated protein G)
- Cdc45 (Cell division cycle 45)
- corto (corto)
- Dp1 (Dodeca-satellite-binding protein 1)
- eIF4E1 (eukaryotic translation initiation factor 4E1)
- eIF4E3 (eukaryotic translation initiation factor 4E3)
- fs(1)Ya (female sterile (1) Young arrest)
- glu (gluon)
- gwl (greatwall)
- HDAC1 (Histone deacetylase 1)
- Incenp (Inner centromere protein)
- Invadolysin (invadolysin)
- MBD-like (Methyl-CpG binding domain protein-like)
- Mcm10 (Minichromosome maintenance 10)
- Mcm2 (Minichromosome maintenance 2)
- Mcm5 (Minichromosome maintenance 5)
- mei-41 (meiotic 41)
- Mi-2 (Mi-2)
- Mink (Mitotic spindle and nuclear protein)
- mod(mdg4) (modifier of mdg4)
- MTA1-like (Metastasis associated 1-like)
- Myb (Myb oncogene-like)
- neb (nebbish)
- Nipped-B (Nipped-B)
- okr (okra)
- Orc2 (Origin recognition complex subunit 2)
- Orc5 (Origin recognition complex subunit 5)
- Pp1-87B (Protein phosphatase 1 at 87B)
- prod (proliferation disrupter)
- Psf2 (Partner of Sld Five 2)
- RfC4 (Replication factor C subunit 4)
- Set8 (SET domain containing 8)
- SkpA (SKP1-related A)
- Slbp (Stem-loop binding protein)
- sls (sallimus)
- SMC2 (Structural maintenance of chromosomes 2)
- spn-B (spindle B)
- spn-E (spindle E)
- Su(var)2-10 (Suppressor of variegation 2-10)
- Su(var)2-HP2 (Su(var)2-HP2)
- Top1 (Topoisomerase 1)
- Top2 (Topoisomerase 2)
- Topors (Topoisomerase I-interacting protein)
- vas (vasa)
- Yeti (yeti)
